Organism: Drosophila melanogaster
Source: FlyEnrichr library GO Cellular Component 2018
Set type: genes annotated to a Gene Ontology cellular component

Genes (93):
Acat1, Acat2, ACOX1, Acox3, Acox57D-d, Acox57D-p, Acsf2, Acsl, Agps, Agxt, Amacr, Best2, Cat, CatB, Ccs, CG10096, CG10097, CG11151, CG11737, CG12268, CG12355, CG1441, CG14893, CG17544, CG17560,
CG17562, CG17597, CG30427, CG31259, CG31454, CG34342, CG3589, CG4020, CG4586, CG4770, CG5065, CG5122, CG5265, CG6178, CG8303, CG8306, CG9577, CRAT, CROT, Daao1, Daao2, Dci, Dhrs4, FarO, Fis1,
Gnpat, Got1, Hacl, Hao, Hmgcl, Hsdl2, Ide, Idh, Idi, Lon, Marf1, Mdh1, Mfe2, Mtpalpha, Mul1, Mvk, Nos, Pex1, Pex10, Pex11, Pex11c, Pex12, Pex13, Pex14, Pex16,
Pex19, Pex2, Pex3, Pex5, Pex6, Pex7, Phyhd1, Pi3K59F, Pmvk, Prx5, puml, ScpX, Sgp, shi, Sod1, SPoCk, Uro, wat

Set: microbody (GO:0042579)
